Organism: Homo sapiens
Source: ChEA3 tissue library, pancreas
Content: genes co-expressed with the factor in samples of this tissue

Co-expressed genes (300):
ZNF780B, FBXO27, TIMM50, NRIP3, PAF1, ITPRIPL1, ATP8B3, CYB5R2, PSMC4, FAAP24, SUPT5H, MED29, SAMD4B, CTB-14A14.2, CGAS, HHIPL2, UBE2S, FBL, CARD18, VAX1, MCOLN2, TRIM59, CEND1, FOXO1B, RP11-126O22.1,
FBXO17, AKT2, DLX3, NOL9, HMX2, ACP7, TP53TG3B, NTSR2, HMX3, TMEM41B, EIF3K, TCAM1P, NFKBIB, HERC4, HOXC13, BMS1P8, DRAP1, OSTM1, CLTA, HOXC6, CABYR, RPS6P8, HOXC10, ZNHIT6, RP11-125H8.1,
CEP55, RP11-501C14.7, TMEM278, H2BC16P, C10orf90, KIF25, HOXC12, RBMXL2, DDX39BP2, CHORDC1, AGBL2, MMS22L, COMMD4, BARX1, RGS20, ELMOD1, HOXC11, OOEP, DDX43, CCNP, RPS16, RRM2, VN1R96P, RP11-146E13.5, RP11-38J22.2,
ZNF726, KHSRPP1, ASCC1, SKA1, TPX2, BTNL9, CCP110, ZNF780A, LA16C-60H5.7, SGO2, ESX1, PRAME, H3P4, TIAL1, MED15P5, ACOT12, B4GALNT1, KRT32, CSH2, ERVV-1, DPY19L2P1, RP11-561N12.5, PAX2, TBX1, HAUS2,
PUS1, GABBR2, DDIAS, MIMS1, ZNF215, RBM24, ARHGAP11A, ELOVL2, OTUB2, MEIOC, ZNF695, RP11-564D11.3, RP11-126O22.7, MT1L, MOSMO, FANK1, MRPS12, MYBL1, MCM8, BLID, TP53TG3C, S100PBP, TPSG1, TMEM156, CNTROB,
SYT9, FAABTP, CRIPTOP7, MAP3K10, SSX4, SSX4B, CEP20, RP11-126O22.2, BTG4, GRK1, CEP85, POLR1E, TACC2, RUMY2, NRG2, SLC60A2, IGLJCOR18, WDR76, CIP2A, QTRT2, MYADML2, KIF4A, TRIM6, RP11-71B7.1, PRR35,
ATF5, NF2, PRR23A, ZNF195, ZNRF4, QTGAL, RP11-561N12.6, RP11-126O22.11, DLL3, ALX4, GARIN2, PLEKHG2, EID2, RBFA, PCBD2, FHL2, IL31RA, CEP43, AKNAD1, RUMY4, KCNQ5, HJURP, RP11-126O22.9, CTPS1, ZSCAN22,
TOP3A, RP1-302G2.5, KCTD7, RP11-679I18.4, CACNG8, SLC10A4, ERCC6L, COA7, EIF3B, TTPA, CCDC150, CIMAP1D, MELK, SMIM45, OLFM5P, NEU4, NPIPB7, AVPR2, AFG2A, SLC26A2, ZNF878, RPL29P23, RP11-126O22.8, AC007040.11, FZD9,
CFAP251, TTC9B, RP11-496I2.5, RP13-766D20.1, NEU3, ZNF850, RP11-622C24.1, GPR157, FANCD2, KIF23, ADORA2B, OSCAR, TRMT2B, MERTK, DYRK1B, TRBV20OR9-2, PRC1, RP11-494O16.3, PABIR2, IQCF2, OR2AG2, ATG7, PTPN14, B3GAT3P1, SH2D5,
AS3MT, NLRP4, ANAPC7, RFPL4A, TRIM72, SLC35F2, RPF2, AFMID, CCT6A, FBXO48, PCDHB1, CH507-42P11.2, IL5, NT5DC3, AC013461.1, PPP1R14A, AC073135.3, BUB3, ZNF969P, EIF5A2, ARHGEF39, BIRC5, GAS2L3, CA8, BCL10,
GEN1, ERCC4, SUZ12P1, CDCA5, SPDYE20P, SLC5A5, FBXO47, AKAP12, SOWAHC, TFAP2C, FAM43A, SATB2, RP11-411G2.1, AP1M1, BUB1B, MAPDA, AL590763.5, PTCHD1, GDF5, CALR3, RP11-88I21.1, AC005077.14, SNF8, ANKRD63, OGG1,
YIF1B, RP11-55J15.2, CLN3, GPR83, EXOSC2, CBX3, ZNF347, MT1A, CDCA8, RP11-126O22.10, FANCC, RUMY1, STK31, NUP98, RP11-439M15.1, CEP57L1, DEPDC1, KRR1, PIGX, KNL1, ZBTB25, CTC-471F3.5, CCDC137, CHEK1, NUP43

Transcription factor: ZNF546 (zinc finger protein 546)
